# aortic valve morphogenesis

Organism: Bos taurus
Source: Gene Ontology annotations
Aspect: biological process
Evidence codes: IEA electronic annotation; ISS sequence or structural similarity

The process in which the structure of the aortic valve is generated and organized.

Genes annotated directly (1):
- GATA3 (GATA binding protein 3): involved in, ISS

Genes annotated directly: involved in, IEA (18):
- EFNA1 (ephrin A1)
- SMAD2 (SMAD family member 2)
- RB1 (RB transcriptional corepressor 1)
- ADAMTS5 (ADAM metallopeptidase with thrombospondin type 1 motif 5)
- TWIST1 (twist family bHLH transcription factor 1)
- NOTCH1 (notch receptor 1)
- GATA5 (GATA binding protein 5)
- GATA4 (GATA binding protein 4)
- TGFB1 (transforming growth factor beta 1)
- TBX20 (T-box transcription factor 20)
- ROBO2 (roundabout guidance receptor 2)
- EMILIN1 (elastin microfibril interfacer 1)
- BMP4 (bone morphogenetic protein 4)
- ELN (elastin)
- SLIT3 (slit guidance ligand 3)
- ADAMTS19 (ADAM metallopeptidase with thrombospondin type 1 motif 19)
- TIE1 (tyrosine kinase with immunoglobulin like and EGF like domains 1)
- SOX9 (SRY-box transcription factor 9)

Further genes annotated to more specific terms (1):
RHOA

Identifier: GO:0003180
Parent terms: is a heart valve morphogenesis; part of aortic valve development
Child terms with annotated genes: aortic valve formation (1)
